Transcription factor: AHR (aryl hydrocarbon receptor)
Species: Homo sapiens
Database: ChEA3 tissue library, circulatory
Content: genes co-expressed with the factor in samples of this tissue

Co-expressed genes (300):
OSBPL8, DTWD1, BICC1, NR3C1, SGMS1, MAP9, PDGFRA, CFH, ADD3, IFT80, EPS8, STXBP5, SHOC2, CNST, MDFIC, EML4, PSD3, LNPK, DDR2, ZBTB41, TRIM23, UGGT2, SH3YL1, SOCS5, TBC1D23,
DYNC2H1, HYCC1, ZHX1, ITGB8, MAN1A1, KCTD18, ARHGAP12, BEND6, SYTL2, BEST1, FRS2, MR1, EEIG2, SMIM14, C1GALT1, CREG1, RNASEL, METTL6, PRRX1, DEPTOR, PRKG1, ZNF25, DYRK2, TRIQK, FER,
BLTP3B, BMPR1A, LGR4, ATG2B, FAS, STEAP2, MIA3, IGIP, JMY, ADAMTS3, VGLL3, CFAP97, OXR1, RSPH3, FYRD1, ABCA1, ERBIN, TRPS1, IL1R1, DENND1B, ZDHHC17, SOD2, HIF1A, HNMT, SERINC1,
CCDC80, ZNF470, SCFD1, CYP1B1, RUFY3, TUBE1, NCOA2, LHFPL6, SNTB1, DSE, CCDC91, VCPIP1, PTER, DMXL1, SPAG16, PPP1R12A, YAP1, BMI1, AP4E1, NR1D2, GOLGB1, TUT7, SPATA13, ZNF558, DOCK11,
PLEKHA2, TENT5A, FGF7, SERAC1, RASA2, FBXO25, PNPLA8, GNE, UGCG, SLC2A13, ATXN1, CLIP4, CREBL2, POLK, ACAP2, ZNF148, GK5, LPAR1, RASSF8, USP33, CCDC186, RABGEF1, TMEM232, SLC2A5, ZNF197,
TTC14, PRKCI, TCTN1, PURA, RGPD8, CAMK2D, CYLD, STAMBPL1, FBXL3, FBN1, HIVEP2, NIPAL2, SESN3, SPRED1, PAK3, BCLAF3, ABCA9, EBF3, BTAF1, AHI1, MIA2, RGS17, PWWP2A, TTC39B, GPR135,
NEK7, MALT1, AZI2, CYBRD1, RELCH, TNS4, STK3, ANGPTL1, C1S, MAP4K3, STK17B, GNG2, GLIS3, PROS1, TBC1D32, SCAMP1, PIM1, TAB3, TMEM47, HEPH, KIDINS220, UMAD1, MTRNR2L12, KDM4C, MAPK6,
ANKRD13C, EVI5, PTPN13, PJA2, RAB11FIP2, PPIL3, MIER3, TPTEP1, RPGRIP1L, CYP4V2, MAPK10, RAB31, ZNF655, SLC38A6, CDC37L1, PTK2B, STAM2, ZNF605, SLC25A46, THBS2, NCOA3, HLCS, TRIM2, GOPC, TTC3P1,
IBTK, SNX13, NEK1, UBE3A, ATP13A3, TRIM4, HCFC2, GLT8D2, ZNF441, VPS13B, IL1RAP, PLEKHM3, DNAH2, MAPDA, VCAN, ARHGAP42, SNAI2, SPIN3, ABCA8, DOP1A, CACNB4, CCNL1, MON2, CTBS, AGGF1,
ZNF615, MAML2, MMAA, IL6ST, CEP350, ZRANB1, SYAP1, APLF, SEPTIN7, GABRE, GFPT1, DPYD, ZNF548, USP53, GABPB2, MED13, USP47, SAMD8, IRAK1BP1, SMC5, PARP8, COL3A1, NKIRAS1, COL6A3, MYO1B,
CFAP300, SLCO3A1, ZNF776, SECISBP2L, TRPM3, GPNMB, WHAMMP3, HMCN1, SLFN5, COL15A1, THAP6, SGTB, TRPV3, RAB23, ZNF644, XIAP, PYGO1, DZIP3, APPL2, DACT3, THUMPD3, MBP, NF1, CCDC102B, WDR5B,
TSNAX, ZNF829, CAPN7, ZNF12, TMOD2, TCEA1, KCNE4, SHISAL1, ZNF528, HELZ, RNF13, RASAL2, TMEM167B, STX17, CDC14B, RMDN1, CDK14, DRC9, ASAH1, MTX3, ZMYM6, TBL1XR1, SPAG9, TMEM161B, KLHL15
